Transcription factor: MXD1 (MAX dimerization protein 1)
Species: Homo sapiens
Database: ChEA3 tissue library, liver
Content: genes co-expressed with the factor in samples of this tissue

Co-expressed genes (300):
NLRP3, SLC11A1, CA1, OSM, DEFA3, DEFA1B, DEFA4, LTF, AZU1, OTUD1, FCAR, PGLYRP1, ELANE, C5AR1, DEFA1, CTSG, LLNLF-173C4.2, KLF2, MMP9, MMP25, IGHV3-72, MPO, PRTN3, OR2B11, CEBPE,
PRRT4, RETN, DOK3, MLNR, RP11-229P13.27, IL1B, PRAM1, BPI, MMP8, MTCYBP22, EGR4, RAB44, GPR84, CH17-60O17.7, NCF1B, IGHJ3P, NCF1, IGHV3-54, RP11-1166P10.8, FUT7, HK3, SLC38A9, OSCAR, GPR132, ATP2A3,
FBXL14, FPR2, SPI1, RELT, CD83, IL1R2, LILRB3, FMNL1, CEACAM4, CSF3R, RASGRP4, PLK3, IGHV3-7, MEFV, WAS, C15orf40, CCRL2, IGHG2, FOLR3, FOSB, CCL3L3, LILRB2, ITGAM, TNF, GMIP,
PADI2, MS4A3, LMTK1, IGHA2, NTNG2, RP11-192H23.4, FPR1, IGHV3-71, F8A2, IGHV3OR16-9, CFAP144P2, IGHV3-25, IGHJ2P, APOBR, GPR15, CTB-14A14.1, CLEC4E, IGHJ3, CSF2RB, GPR27, IGLV3-6, SERPINB10, STX11, NFAM1, IRS2,
IGHJ1, EGR1, KLF4, RP1-229K20.5, RGL4, NLRP12, HCK, CEACAM8, NCF4, CXCR1, AC018755.18, AP5B1, IGHV3OR16-16, ALOX5, AC010184.1, TNFAIP3, ASTL, IGHV3-76, PNPLA1, RP1-85D24.3, SLC43A2, ITGAX, HLA-DPA2, NCF1C, TREM1,
HBD, EHD1, IGHV3-35, IGLV8-61, FCN1, IGHV3-23, FAM157A, B3GNT8, LRRC25, C10orf55, PTPRE, IGLV7-43, IGHJ2, FCGR3B, IGHV2OR16-5, IGHV3-75, CEBPB, ZC3H12A, TNK2, MIDN, JUN, MAP1S, SIRPB1, BCL2A1, NCF2,
PEAK3, NR4A1, RP11-644F5.17, VSIR, CCL3L1, TLNRD1, IGHA1, RP11-326K13.2, RP11-361F19.1, JAK3, SH2B2, CXCR2, SEMA4A, RP11-398A8.2, SEMA6B, PLAUR, IGKV7-3, ADAM8, IGHV4-4, RP5-1125M8.3, CCDC88B, MARK2P14, PLEKHO2, RNASE2, IGHV3-47,
RP5-892F13.2, IER5, IGLV10-54, ELL, IGKV1-22, TAMALIN, AGAP2, IGHV3-19, CAMP, SIGLEC5, MOB3A, PTAFR, NFKBID, ARHGAP4, RP11-815I9.3, IGHV1-45, IGHV3-38, IGHV3-60, IGHJ4, IGHV3-6, RASSF2, LILRA2, RGS19, PRSS57, ADGRG3,
IGHD3-22, AC008984.7, IGHV5-51, DEDD2, VSTM1, SHKBP1, C16orf54, CD177, LL22NC03-88E1.18, IGHV3-52, HRH2, SAMSN1, ABCA13, TRBV5-3, BAG3, IL17RA, ADGRE2, CD300LB, ZCCHC13, OLIG1, SLC15A3, ACOD1, OR1I1, IGHEP1, TREML2,
CEND1P1, GCA, AC005040.3, PLEK, NRROS, IMMP1LP3, PRKCD, SPNS3, CH17-224D4.2, RP3-431A14.4, RP11-326A19.2, PHACTR1, ARRB2, IL10, CYTH4, LCP2, IGHM, S100A12, TRBV23OR9-2, PLBD1, PROK2, IER2, PLEKHM1, C19orf38, FERMT3,
EIF4A3P1, GRK6, FRAT1, EPX, CH17-212P11.4, NBEAL2, IGKV2-38, VASP, FGR, ZYX, LILRA6, RP11-12A2.1, VAV1, TRIM77BP, SLC4A1APP2, HSPA7, SOCS3, CLEC5A, KNOP1P3, IGHV3-41, MRGPRE, RP11-65B23.3, ZNF877P, CLEC4D, DYNLT4,
PPP1R15A, CD300E, IGHV3-66, RP11-476J6.1, OR6K3, MTND1P18, FCHO1, MYO1F, PFKFB3, RASGRP2, ATG2A, LINGO3, ARC, ABTB1, RIN3, FGD2, GPR183, KLHL21, RFLNB, IGHVII-22-1, CD300LF, KDM6B, IGHV3-15, EREG, IGHJ5
